olefinic compound biosynthetic process
Homo sapiens, Harmonizome dataset GO Biological Process Annotations 2023

Link: http://amigo.geneontology.org/amigo/term/GO_0120255
Set type: biological process
Association: gene-biological process associations from curated gene annotations
Measurement: association by literature curation

Genes (8):
CGB3, SRD5A2, CACNA1H, HSD17B1, FSHB, AKR1C3, CYP11B2, CYP11B1
